Organism: Homo sapiens
Source: Comparative Toxicogenomics Database

Marker or mechanism genes (7):
- PREP (prolyl endopeptidase): PMID 8691432
- GNAI1 (G protein subunit alpha i1): PMID 11350863
- IL2 (interleukin 2): PMID 8241462
- GNAI3 (G protein subunit alpha i3): PMID 11350863
- APP (amyloid beta precursor protein): PMID 12642396
- HRH3 (histamine receptor H3): PMID 11125734
- POMC (proopiomelanocortin): PMID 2841920

Therapeutic target genes (10):
- AVP (arginine vasopressin): PMID 7562510
- CSF2 (colony stimulating factor 2): PMID 8877002
- GRP (gastrin releasing peptide): PMID 11564462
- IL1A (interleukin 1 alpha): PMID 8003924
- IL6 (interleukin 6): PMID 9189931
- NGF (nerve growth factor): PMID 16405025, 19694610
- PDYN (prodynorphin): PMID 7768285
- SIGMAR1 (sigma receptor chaperone 1): PMID 12028363
- TAC1 (tachykinin precursor 1): PMID 20600432, 7562510, 9521815
- TRH (thyrotropin releasing hormone): PMID 7562510, 7617693, 8405091

Disease: Amnesia
Identifier: MESH:D000647
